Transcription factor: CHCHD3 (coiled-coil-helix-coiled-coil-helix domain containing 3)
Species: Homo sapiens
Database: ChEA3 tissue library, cervix
Content: genes co-expressed with the factor in samples of this tissue

Co-expressed genes (300):
CHRAC1, RNF5, GTF3A, EIF4H, TMEM183A, ILF2, CDK4, GGCT, MRPL45, GSPT1, PAICS, UQCRC2, GOLPH3, CCNB2, VDAC2, GLE1, PPIA, DCAF12, APEX1, TIMM23, PSMD5, RPL7A, LTAP1, NDUFA8, RMI2,
TRIAP1, RPL5, COPZ1, SNX12, PSMG1, EIF2AK1, AMACR, EEF1G, RRAGA, SEC11A, RAN, BOD1, CCT8, F8A3, PLA2G4A, PRPS1, NPM1, CENPH, RHOA, PITHD1, PRPS2, ERGIC3, RAB31, BIRC5, NABP2,
NT5C3B, RPL22, MRPL58, LINGO2, PSME3, RPS3, TPGS2, PAIP1, RPL4, STRAP, EIF2S2, UBE2Q1, CCDC34, PSMD4, CHCHD4, RP11-187C18.3, SURF2, EIF3I, SF3A3, OIP5, ACAA2, POLR1D, DCTPP1, STARD7, KARS1,
RPA1, NSA2, PRDX5, DLAT, UQCRFS1, LSM12P1, PXMP2, SBDS, RPS20, MRPL37, PRDX1, PSMB6, XRCC5, DHFR, BFAR, PIERCE2, PITX2, PEX7, PTTG1, HIBADH, FBL, ATIC, TYMS, VDAC1, MIS18A,
FECH, CKS1B, MRPL3, MRPL9, JPT2, FEN1, PPM1G, ICMT, THOC3, PSMB5, RPSA, MALSU1, RPS5, CPSF3, RDX, MSL3B, PMVK, CLNS1A, KDELR3, CCT3, MTCH2, GOT2, RPLP0, STAC, HINT1,
ERI3, UNG, ANP32A, PEX19, ETFA, RPL39, CS, PTGR1, C1QBP, NDRG3, CNBP, LDHB, CCT7, EMC7, COMMD7, EEF1B2, GLO1, NIF3L1, KCMF1, PSMC5, RPL27, ALKBH5, CDCA7L, ASB13, RPL30,
MRFAP1, VAMP7, RPS3A, RPS4X, HNRNPAB, MFAP1, NAXE, PSMB7, PMF1, PDAP1, MND1, SAE1, C5orf22, HDGF, SMS, RUVBL2, UTP18, RSL1D1, RHEB, NLN, YBX1, GINS2, FAM241B, MRPL15, CAST,
PET117, PPIC, NUDC, PSMC3, LRRC59, RTF1, SUMO3, GAPDH, RPL12, TMEM203, KDELR2, RARS1, PDCD2L, BCL7B, COPA, RAC1, STOML2, RNASEH2A, PSMB4, GNPAT, CCT4, UBE2G1, RP11-572P18.1, COX5A, PPP1CC,
NME1, YKT6, HCCS, ALDH1B1, CHCHD2, ODC1, NKX3-2, RPS15A, HSDL2, THAP11, PPIL1, DCLRE1B, AAGAB, SRP72, TFDP1, HADHA, GDI2, ATXN10, TSR2, AATF, METAP2, DKC1, RPS27, FTSJ3, H3P6,
RP11-111K18.1, CBX1, EIF3J, KCTD9, COPRS, LDHA, POLR2C, DTL, ATPAF1, JTB, TPI1, SUCLG2, EIF2A, TOMM34, HMGB3, DBNDD2, STIP1, MAPKAP1, PCLAF, ASF1B, MRPS24, RP11-501C14.7, KIF20A, BP-21201H5.1, NOLC1,
TSEN15, XRCC1, GSS, MRPS27, MFF, AURKA, UBFD1, MEST, COQ3, SLC25A15, STX5, TCP1, BTBD1, SSRP1, HTATSF1, SPRYD3, PRAF2, KIF4A, RTN3, AC073415.2, UBA2, BRAP, RP11-27I1.6, IDH3A, MRPL11,
RAB5IF, COX10, NCOA5, PAGR1, GSR, MRPL10, KLHL41, RPL10A, SEPHS1, PABPC4L, PPP1R14B, TUBA4A, ATP5IF1, KLHL13, VDAC3, PLP2, MRPL49, AKR1C7P, HTATIP2, PRMT5, TUBA1B, CXXC1P1, NELFE, TIMCC, RTRAF
